# UFM1

Organism: Homo sapiens
Source: Harmonizome dataset Pathway Commons Protein-Protein Interactions
Set type: interacting protein
Association: protein-protein associations from low-throughput or high-throughput protein-protein interaction data
Measurement: association by data aggregation

ubiquitin-fold modifier 1. UFM1 is a ubiquitin-like protein that is conjugated to target proteins by E1-like activating enzyme UBA5 (UBE1DC1; MIM 610552) and E2-like conjugating enzyme UFC1 (MIM 610554) in a manner analogous to ubiquitylation (see UBE2M; MIM 603173) (Komatsu et al., 2004 [PubMed 15071506]).[supplied by OMIM, Dec 2008] (NCBI Entrez Gene Database, 51569)

Genes (111):
- HIKESHI (heat shock protein nuclear import factor hikeshi)
- TSLIG1 (tRNA splicing ligase complex subunit 1)
- RAD23B (RAD23 nucleotide excision repair protein B)
- UBE4B (ubiquitination factor E4B)
- LTA4H (leukotriene A4 hydrolase)
- MCM2 (minichromosome maintenance complex component 2)
- TP53RK (TP53 regulating kinase)
- HSD17B4 (hydroxysteroid 17-beta dehydrogenase 4)
- NRDC (nardilysin convertase)
- PRKAB1 (protein kinase AMP-activated non-catalytic subunit beta 1)
- ACOT11 (acyl-CoA thioesterase 11)
- DIABLO (diablo IAP-binding mitochondrial protein)
- UBXN7 (UBX domain protein 7)
- PAXX (PAXX non-homologous end joining factor)
- HNF4A (hepatocyte nuclear factor 4 alpha)
- TARS1 (threonyl-tRNA synthetase 1)
- VDAC1 (voltage dependent anion channel 1)
- ZFYVE19 (zinc finger FYVE-type containing 19)
- TTLL12 (tubulin tyrosine ligase like 12)
- NPLOC4 (NPL4 homolog, ubiquitin recognition factor)
- NDUFB8 (NADH:ubiquinone oxidoreductase subunit B8)
- SUGT1 (SGT1 assembly cochaperone of MIS12 kinetochore complex)
- MDP1 (magnesium dependent phosphatase 1)
- TKT (transketolase)
- GSTO1 (glutathione S-transferase omega 1)
- BOLA2 (bolA family member 2)
- DIAPH1 (diaphanous related formin 1)
- HSP90B1 (heat shock protein 90 beta family member 1)
- ELAVL1 (ELAV like RNA binding protein 1)
- CBR1 (carbonyl reductase 1)
- EIF3A (eukaryotic translation initiation factor 3 subunit A)
- RABGGTB (Rab geranylgeranyltransferase subunit beta)
- SHMT2 (serine hydroxymethyltransferase 2)
- UBA5 (ubiquitin like modifier activating enzyme 5)
- BDH2 (3-hydroxybutyrate dehydrogenase 2)
- ALDH2 (aldehyde dehydrogenase 2 family member)
- ALDH7A1 (aldehyde dehydrogenase 7 family member A1)
- UFC1 (ubiquitin-fold modifier conjugating enzyme 1)
- UBA52 (ubiquitin A-52 residue ribosomal protein fusion product 1)
- MRPL12 (mitochondrial ribosomal protein L12)
- GANAB (glucosidase II alpha subunit)
- TRIP6 (thyroid hormone receptor interactor 6)
- PA2G4 (proliferation-associated 2G4)
- SND1 (staphylococcal nuclease and tudor domain containing 1)
- ETFA (electron transfer flavoprotein subunit alpha)
- GADD45GIP1 (GADD45G interacting protein 1)
- NDUFB4 (NADH:ubiquinone oxidoreductase subunit B4)
- DMAC2L (distal membrane arm assembly component 2 like)
- UBE2E1 (ubiquitin conjugating enzyme E2 E1)
- LPP (LIM domain containing preferred translocation partner in lipoma)
- MRPL22 (mitochondrial ribosomal protein L22)
- UBE2W (ubiquitin conjugating enzyme E2 W)
- TTC1 (tetratricopeptide repeat domain 1)
- PSMC6 (proteasome 26S subunit, ATPase 6)
- UBC (ubiquitin C)
- SNCA (synuclein alpha)
- UBE2D4 (ubiquitin conjugating enzyme E2 D4)
- ACTR2 (actin related protein 2)
- EFL1 (elongation factor like GTPase 1)
- RANGAP1 (Ran GTPase activating protein 1)
- PRMT1 (protein arginine methyltransferase 1)
- OXR1 (oxidation resistance 1)
- APOE (apolipoprotein E)
- GFER (growth factor, augmenter of liver regeneration)
- TAF1 (TATA-box binding protein associated factor 1)
- CLU (clusterin)
- FKBP4 (FKBP prolyl isomerase 4)
- PDCD6IP (programmed cell death 6 interacting protein)
- YAP1 (Yes1 associated transcriptional regulator)
- RCN1 (reticulocalbin 1)
- UBE2D2 (ubiquitin conjugating enzyme E2 D2)
- MIEN1 (migration and invasion enhancer 1)
- TIAL1 (TIA1 cytotoxic granule associated RNA binding protein like 1)
- PGM1 (phosphoglucomutase 1)
- KIFBP (kinesin family binding protein)
- EIF5B (eukaryotic translation initiation factor 5B)
- UBE2V2 (ubiquitin conjugating enzyme E2 V2)
- GSK3B (glycogen synthase kinase 3 beta)
- MTIF3 (mitochondrial translational initiation factor 3)
- UBE2D3 (ubiquitin conjugating enzyme E2 D3)
- PARP4 (poly(ADP-ribose) polymerase family member 4)
- H1-0 (H1.0 linker histone)
- NT5C (5', 3'-nucleotidase, cytosolic)
- USP34 (ubiquitin specific peptidase 34)
- EEF1B2 (eukaryotic translation elongation factor 1 beta 2)
- ARHGDIA (Rho GDP dissociation inhibitor alpha)
- GABARAPL2 (GABA type A receptor associated protein like 2)
- BTF3L4 (basic transcription factor 3 like 4)
- HADH (hydroxyacyl-CoA dehydrogenase)
- MRPL23 (mitochondrial ribosomal protein L23)
- ARHGDIB (Rho GDP dissociation inhibitor beta)
- PSMB1 (proteasome 20S subunit beta 1)
- MYO18A (myosin XVIIIA)
- RPS15 (ribosomal protein S15)
- UBE2D1 (ubiquitin conjugating enzyme E2 D1)
- AHCYL1 (adenosylhomocysteinase like 1)
- OSGEP (O-sialoglycoprotein endopeptidase)
- CDK5RAP3 (CDK5 regulatory subunit associated protein 3)
- SFXN1 (sideroflexin 1)
- RPS6KA6 (ribosomal protein S6 kinase A6)
- UBE2E3 (ubiquitin conjugating enzyme E2 E3)
- COPB2 (coat protein complex I subunit beta 2)
- PSMD2 (proteasome 26S subunit ubiquitin receptor, non-ATPase 2)
- UBXN1 (UBX domain protein 1)
- SULT1A2 (sulfotransferase family 1A member 2)
- MTRES1 (mitochondrial transcription rescue factor 1)
- EIF4A3 (eukaryotic translation initiation factor 4A3)
- PGK1 (phosphoglycerate kinase 1)
- USP9X (ubiquitin specific peptidase 9 X-linked)
- SARS1 (seryl-tRNA synthetase 1)
- PANK4 (pantothenate kinase 4 (inactive))

Link: http://www.ncbi.nlm.nih.gov/gene/51569
